# CATARACTS, GROWTH HORMONE DEFICIENCY, SENSORY NEUROPATHY, SENSORINEURAL HEARING LOSS, AND SKELETAL DYSPLASIA

Organism: Rattus norvegicus
Source: Rat Genome Database disease ontology annotations
Evidence codes: ISO sequence orthology

Genes annotated directly (1):
- Iars2 (isoleucyl-tRNA synthetase 2, mitochondrial): ISO from OMIM; ISO from ClinVar PMID:25130867

Identifier: DOID:9004880
Synonyms: CAGSSS; CATARACT-GROWTH HORMONE DEFICIENCY-SENSORY NEUROPATHY-SENSORINEURAL HEARING LOSS-SKELETAL DYSPLASIA SYNDROME
Parent terms: is a hereditary sensory and autonomic neuropathy; is a isolated growth hormone deficiency; is a sensorineural hearing loss; is a osteochondrodysplasia; is a cataract
